# 16643655-306GenesList

Organism: Homo sapiens
Source: Harmonizome dataset GeneSigDB Published Gene Signatures
Set type: PubMedID
Association: gene-PubMedID associations by PubMedID of publication reporting gene signature
Measurement: association by data aggregation

Genes (223):
ABCC3, ACOX2, ADIRF, AGAP3, AGO2, AK2, AMFR, ARHGDIB, ARNT2, ASF1A, ATP6AP1, AURKA, BAG4, BIRC5, BKGD, BLVRA, BRCA1, BTF3, CASP1, CASP3, CASP7, CBR4, CCNG2, CD38, CD59,
CDC123, CDC6, CDH1, CDH3, CDK1, CDKN2D, CDV3, CENPE, CENPF, CES2, CETN3, CFB, CHAF1B, CHI3L1, CIRSR, CKS1B, CKS2, CLDN3, CLGN, CRABP1, CSE1L, CSK, CSRP2, CST6, CTNNA1,
CX3CL1, CXCL9, CYC1, DAZAP2, DNAJC12, DNMT1, DUSP4, DUSP6, DYRK4, ECHDC1, ENAH, EPHX2, ERBB2, ESR1, EXOSC9, EXT2, FADD, FAM120A, FAM222B, FAM3B, FAM3C2P, FANCA, FBL, FEM1B, FGF12,
FIG4, FOLR1, FOXC1, FUBP1, FUCA1, GART, GATA3, GATM, GDI2, GLG1, GPSM1, GPSM2, GRB7, GSTK1, GSTM3, GSTP1, GSTT1, H1-0, H2AZ2, H3-3B, HDAC2, HIPK2, HOXB6, HTATIP2, ID4,
IFI6, IFITM1, IGBP1, IGFBP2, IL13RA1, IMPA2, INPP4B, INSM1, IRF9, ISG20, KAT6A, KDELR2, KDM5A, KIF13B, KIT, LAMA3, LFNG, LRP8, LSM1, LYN, MAD2L1, MCM3, MFAP2, MIS18A, MMP1,
MMP7, MS4A1, MSH3, MUM1, MYB, MYO6, N4BP2L2, NDUFA7, NFIB, NINJ1, NLRP2, NME2, NMI, NRIP1, OSTF1, PARD6A, PAXIP1, PCLAF, PDCD10, PDCD4, PDCD5, PDHA1, PDIA4, PDXDC1, PEX1,
PGM1, PHB2, PHYH, PIGT, PLOD1, POPDC2, PPFIBP2, PPIF, PPOX, PPP2R5A, PRAME, PRAMEF14, PRKCI, PRNP, PTGER3, PTTG1, PUM3, RAB3A, RAB3IP, RBBP8, RBM8A, RCAN1, RCAN3, RPA3, RPL11,
RRAGA, S1PR2, SALL2, SAR1B, SDC1, SEM1, SEMA3B, SEMA3C, SFRP1, SGCD, SKP1, SLC39A6, SMAD2, SNRPD1, SOD2, SQOR, SREBF1, SRPK1, SSR4, ST6GALNAC2, STARD3NL, STAT1, STK24, TARBP1, TCEAL1,
TCF3, TFF3, TFRC, TGFBR3, TLR5, TMEM126A, TOP2A, TOP2B, TOPBP1, TRAF4, TRIM24, TSG101, TTLL12, TYMS, UBE2Z, UCHL1, VPS33A, WDR26, WNK1, XBP1, YIF1A, ZBTB4, ZFHX4

Study: PMID:16643655
Link: http://genesigdb.org/genesigdb/signaturedetail.jsp?signatureId=16643655-306GenesList
